MP:0006054 spinal hemorrhage
Mus musculus, Enrichr library MGI Mammalian Phenotype 2017

Set type: genes associated with a phenotype

Genes (11):
Col1a1, Runx1, Adgra2, Fbln1, Syk, Psen1, Clec1b, C1galt1, C1galt1c1, Tfpi, Fli1
